Relations of Homo sapiens FRMD8 in curated interaction databases, through Pathway Commons

FRMD8 interacts with APP (BioGRID) [PMID 21832049]; ELAVL1 (BioGRID) [PMID 19322201]; FATE1 (IntAct/BioGRID) [PMID 32296183]; FRMD8P1 (BioGRID) [PMID 26186194, 28514442]; GRAMD2B (IntAct/BioGRID) [PMID 25416956, 32296183]; H1-4 (IntAct/BioGRID) [PMID 30021884]; IKBKG (IntAct/BioGRID) [PMID 20098747]; KCNH2 (IntAct/BioGRID) [PMID 32296183]; LIME1 (IntAct/BioGRID) [PMID 32296183]; NFKB1 (IntAct) [PMID 25609649]; PLEKHF2 (IntAct/BioGRID) [PMID 25416956, 32296183]; PRKN (BioGRID) [PMID 35256949]; RIGI (BioGRID) [PMID 32513696]; RPS14 (IntAct/BioGRID) [PMID 28514442, 33961781]; TOP3B (BioGRID) [PMID 35748872]; ZNF423 (BioGRID) [PMID 33961781]; ZNF446 (IntAct/BioGRID) [PMID 32296183]; ZNF474 (IntAct/BioGRID) [PMID 32296183].